Organism: Saccharomyces cerevisiae S288C
Source: Saccharomyces Genome Database phenotype annotations

Genes whose perturbation gives this phenotype (4):
- CIN8 (kinesin motor protein CIN8): null, classical genetics, sporulation media PMID:31964755
- ASF1 (nucleosome assembly factor ASF1): null, classical genetics, accumulate as large-budded cells with a single DNA mass at the bud neck and short mitotic spindles d PMID:15542840
- SLX8 (SUMO-targeted ubiquitin ligase complex subunit SLX8): null, classical genetics, mitotic delay of 80 minutes as they progress through metaphase PMID:23785440
- SLX5 (SUMO-targeted ubiquitin ligase complex subunit SLX5): null, classical genetics, mitotic delay of 80 minutes as they progress through metaphase PMID:23785440

Phenotype: cell cycle progression in metaphase: delayed
Progression of cells through metaphase during M phase of the mitotic cell cycle.
